# TG(18:3(9Z,12Z,15Z)/20:3n6/22:5(7Z,10Z,13Z,16Z,19Z))

Organism: Homo sapiens
Source: Harmonizome dataset HMDB Metabolites of Enzymes
Set type: metabolite
Association: protein-metabolite associations by manual literature curation
Measurement: association by literature curation

Genes (34):
APOA1 APOA4 APOA5 APOB APOC3 APOE CD36 CEL CES1 CETP CPT1A CPT1B CPT2 DGAT1 DGAT2 LIPA LIPC LIPE LIPF LIPG LPL MGLL MOGAT1 MOGAT2 MOGAT3
MTTP P4HB PLB1 PNLIP PNLIPRP1 PNLIPRP2 PNPLA3 PNPLA4 SLC27A1

Link: http://www.hmdb.ca/metabolites/HMDB55278
